GO term: positive regulation of muscle contraction
Species: Homo sapiens
Database: Gene Ontology annotations
Description: Any process that activates or increases the frequency, rate or extent of muscle contraction.
Identifier: GO:0045933
Synonyms: up regulation of muscle contraction; up-regulation of muscle contraction; upregulation of muscle contraction
Parent terms: is a regulation of muscle contraction; is a positive regulation of multicellular organismal process
Regulates: positively regulates muscle contraction
Child terms with annotated genes: positive regulation of smooth muscle contraction (28); positive regulation of striated muscle contraction (13)
Aspect: biological process
Evidence codes: IEA electronic annotation; IGI genetic interaction; NAS non-traceable author statement

Genes annotated directly (13):
- CACNA1C (calcium voltage-gated channel subunit alpha1 C): involved in, NAS PMID:34072954
- CACNA1S (calcium voltage-gated channel subunit alpha1 S): involved in, NAS PMID:22982493
- CACNA2D1 (calcium voltage-gated channel auxiliary subunit alpha2delta 1): involved in, NAS PMID:22982493; NAS PMID:34072954
- CACNA2D2 (calcium voltage-gated channel auxiliary subunit alpha2delta 2): involved in, NAS PMID:22982493; NAS PMID:34072954
- CACNA2D3 (calcium voltage-gated channel auxiliary subunit alpha2delta 3): involved in, NAS PMID:22982493; NAS PMID:34072954
- CACNA2D4 (calcium voltage-gated channel auxiliary subunit alpha2delta 4): involved in, NAS PMID:22982493; NAS PMID:34072954
- CACNB1 (calcium voltage-gated channel auxiliary subunit beta 1): involved in, NAS PMID:22982493; NAS PMID:34072954
- CACNB2 (calcium voltage-gated channel auxiliary subunit beta 2): involved in, NAS PMID:22982493; NAS PMID:34072954
- CACNB3 (calcium voltage-gated channel auxiliary subunit beta 3): involved in, NAS PMID:22982493; NAS PMID:34072954
- CACNB4 (calcium voltage-gated channel auxiliary subunit beta 4): involved in, NAS PMID:22982493; NAS PMID:34072954
- CACNG1 (calcium voltage-gated channel auxiliary subunit gamma 1): involved in, NAS PMID:22982493
- ENO1 (enolase 1): involved in, IGI with UniProtKB:Q01986 (occurs in cardiac myoblast; happens during cellular response to hypoxia) PMID:15459207
- MAP2K1 (mitogen-activated protein kinase kinase 1): involved in, IEA

Complexes and other annotated entities (32):
- Cav1.1 voltage-gated calcium channel complex, CACNA2D1-CACNB1-CACNG1 variant: involved in, NAS PMID:22982493
- Cav1.1 voltage-gated calcium channel complex, CACNA2D1-CACNB2-CACNG1 variant: involved in, NAS PMID:22982493
- Cav1.1 voltage-gated calcium channel complex, CACNA2D1-CACNB3-CACNG1 variant: involved in, NAS PMID:22982493
- Cav1.1 voltage-gated calcium channel complex, CACNA2D1-CACNB4-CACNG1 variant: involved in, NAS PMID:22982493
- Cav1.1 voltage-gated calcium channel complex, CACNA2D2-CACNB1-CACNG1 variant: involved in, NAS PMID:22982493
- Cav1.1 voltage-gated calcium channel complex, CACNA2D2-CACNB2-CACNG1 variant: involved in, NAS PMID:22982493
- Cav1.1 voltage-gated calcium channel complex, CACNA2D2-CACNB3-CACNG1 variant: involved in, NAS PMID:22982493
- Cav1.1 voltage-gated calcium channel complex, CACNA2D2-CACNB4-CACNG1 variant: involved in, NAS PMID:22982493
- Cav1.1 voltage-gated calcium channel complex, CACNA2D3-CACNB1-CACNG1 variant: involved in, NAS PMID:22982493
- Cav1.1 voltage-gated calcium channel complex, CACNA2D3-CACNB2-CACNG1 variant: involved in, NAS PMID:22982493
- Cav1.1 voltage-gated calcium channel complex, CACNA2D3-CACNB3-CACNG1 variant: involved in, NAS PMID:22982493
- Cav1.1 voltage-gated calcium channel complex, CACNA2D3-CACNB4-CACNG1 variant: involved in, NAS PMID:22982493
- Cav1.1 voltage-gated calcium channel complex, CACNA2D4-CACNB1-CACNG1 variant: involved in, NAS PMID:22982493
- Cav1.1 voltage-gated calcium channel complex, CACNA2D4-CACNB2-CACNG1 variant: involved in, NAS PMID:22982493
- Cav1.1 voltage-gated calcium channel complex, CACNA2D4-CACNB3-CACNG1 variant: involved in, NAS PMID:22982493
- Cav1.1 voltage-gated calcium channel complex, CACNA2D4-CACNB4-CACNG1 variant: involved in, NAS PMID:22982493
- Cav1.2 voltage-gated calcium channel complex, CACNA2D1-CACNB1 variant: involved in, NAS PMID:34072954
- Cav1.2 voltage-gated calcium channel complex, CACNA2D1-CACNB2 variant: involved in, NAS PMID:34072954
- Cav1.2 voltage-gated calcium channel complex, CACNA2D1-CACNB3 variant: involved in, NAS PMID:34072954
- Cav1.2 voltage-gated calcium channel complex, CACNA2D1-CACNB4 variant: involved in, NAS PMID:34072954
- Cav1.2 voltage-gated calcium channel complex, CACNA2D2-CACNB1 variant: involved in, NAS PMID:34072954
- Cav1.2 voltage-gated calcium channel complex, CACNA2D2-CACNB2 variant: involved in, NAS PMID:34072954
- Cav1.2 voltage-gated calcium channel complex, CACNA2D2-CACNB3 variant: involved in, NAS PMID:34072954
- Cav1.2 voltage-gated calcium channel complex, CACNA2D2-CACNB4 variant: involved in, NAS PMID:34072954
- Cav1.2 voltage-gated calcium channel complex, CACNA2D3-CACNB1 variant: involved in, NAS PMID:34072954
- Cav1.2 voltage-gated calcium channel complex, CACNA2D3-CACNB2 variant: involved in, NAS PMID:34072954
- Cav1.2 voltage-gated calcium channel complex, CACNA2D3-CACNB3 variant: involved in, NAS PMID:34072954
- Cav1.2 voltage-gated calcium channel complex, CACNA2D3-CACNB4 variant: involved in, NAS PMID:34072954
- Cav1.2 voltage-gated calcium channel complex, CACNA2D4-CACNB1 variant: involved in, NAS PMID:34072954
- Cav1.2 voltage-gated calcium channel complex, CACNA2D4-CACNB2 variant: involved in, NAS PMID:34072954
- Cav1.2 voltage-gated calcium channel complex, CACNA2D4-CACNB3 variant: involved in, NAS PMID:34072954
- Cav1.2 voltage-gated calcium channel complex, CACNA2D4-CACNB4 variant: involved in, NAS PMID:34072954

Further genes annotated to more specific terms (40):
- KIT (KIT proto-oncogene, receptor tyrosine kinase)
- UCN (urocortin)
- NMU (neuromedin U)
- ADRA2B (adrenoceptor alpha 2B)
- SPHK1 (sphingosine kinase 1)
- CHRM3 (cholinergic receptor muscarinic 3)
- KCNQ1 (potassium voltage-gated channel subfamily Q member 1)
- GHRL (ghrelin and obestatin prepropeptide)
- ATP2A1 (ATPase sarcoplasmic/endoplasmic reticulum Ca2+ transporting 1)
- SRF (serum response factor)
- MYLK (myosin light chain kinase)
- SPX (spexin hormone)
- GSTO1 (glutathione S-transferase omega 1)
- RGS2 (regulator of G protein signaling 2)
- HSP90AA1 (heat shock protein 90 alpha family class A member 1)
- TACR2 (tachykinin receptor 2)
- OXT (oxytocin/neurophysin I prepropeptide)
- GHSR (growth hormone secretagogue receptor)
- EDN1 (endothelin 1)
- ACTN3 (actinin alpha 3)
- TRPV4 (transient receptor potential cation channel subfamily V member 4)
- ITGA2 (integrin subunit alpha 2)
- EDN2 (endothelin 2)
- PROK2 (prokineticin 2)
- TACR1 (tachykinin receptor 1)
- OXTR (oxytocin receptor)
- ADRA1A (adrenoceptor alpha 1A)
- NPPA (natriuretic peptide A)
- ACE2 (angiotensin converting enzyme 2)
- GPER1 (G protein-coupled estrogen receptor 1)
- MIR1-1 (microRNA 1-1)
- CTTN (cortactin)
- OXGR1 (oxoglutarate receptor 1)
- F2R (coagulation factor II thrombin receptor)
- MIR21 (microRNA 21)
- ABAT (4-aminobutyrate aminotransferase)
- TACR3 (tachykinin receptor 3)
- CHGA (chromogranin A)
- EDN3 (endothelin 3)
- MYOCD (myocardin)
